G2P Skeletal panel (part 1 of 2)
Homo sapiens, Gene2Phenotype (EMBL-EBI)

Genes (292):
- ABCC9: ABCC9-related Cantu Syndrome (definitive, monoallelic autosomal, gain of function) PMID:30089727
- ACAN: ACAN-related spondyloepiphyseal dysplasia (definitive, monoallelic autosomal, loss of function) PMID:27710243; ACAN-related spondyloepimetaphyseal dysplasia, aggrecan type (definitive, biallelic autosomal, undetermined) PMID:35314765
- ACP5: ACP5-related spondyloenchondrodysplasia with immune dysregulation (definitive, biallelic autosomal, loss of function) PMID:13524805
- ACVR1: ACVR1-related fibrodysplasia ossificans progressiva (strong, monoallelic autosomal, gain of function) PMID:16642017
- AGA: AGA-related aspartylglucosaminuria (definitive, biallelic autosomal, loss of function) PMID:8776587
- AGPS: AGPS-related rhizomelic chondrodysplasia punctata (definitive, biallelic autosomal, undetermined) PMID:7807941
- AKT1: AKT1-related Proteus syndrome (definitive, monoallelic autosomal, gain of function) PMID:22876373
- ALPL: ALPL-related hypophosphatasia (definitive, biallelic autosomal, undetermined) PMID:3174660
- ALX1 (ALX homeobox 1): ALX1-related frontonasal dysplasia (definitive, biallelic autosomal, loss of function) PMID:20451171
- ALX3: ALX3-related frontonasal dysplasia (definitive, biallelic autosomal, loss of function) PMID:19409524
- ALX4: ALX4-related frontonasal dysplasia (definitive, biallelic autosomal, loss of function); ALX4-related parietal foramina (definitive, monoallelic autosomal, loss of function)
- AMER1: AMER1-related osteopathia striata with cranial sclerosis (strong, monoallelic X heterozygous, loss of function) PMID:19079258
- ANKH: ANKH-related craniometaphyseal dysplasia Jackson type (definitive, monoallelic autosomal, loss of function) PMID:2712793; ANKH-related chondrocalcinosis (definitive, monoallelic autosomal, undetermined) PMID:8528213
- ANO5: ANO5-related gnathodiaphyseal dysplasia (moderate, monoallelic autosomal, gain of function)
- ARHGAP31: ARHGAP31-related Adams-Oliver syndrome (strong, monoallelic autosomal, loss of function) PMID:16451141
- ARID1A: ARID1A-related Coffin-Siris Syndrome (definitive, monoallelic autosomal, loss of function)
- ARID1B: ARID1B-related Coffin-Siris Syndrome (definitive, monoallelic autosomal, loss of function) PMID:22426309
- ARSB (arylsulfatase B): ARSB-related mucopolysaccharidosis (definitive, biallelic autosomal, loss of function) PMID:1718978
- ARSL: ARSL-related chondrodysplasia punctata (definitive, monoallelic X hemizygous, loss of function) PMID:12567415
- ASXL1: ASXL1-related Bohring-Opitz syndrome (definitive, monoallelic autosomal, loss of function) PMID:21706002
- ATR: ATR-related Seckel syndrome (strong, biallelic autosomal, loss of function)
- B3GALT6: B3GALT6-related spondyloepimetaphyseal dysplasia with joint laxity (definitive, biallelic autosomal, loss of function) PMID:23664117
- B3GAT3: B3GAT3-related multiple joint dislocations, short stature, and craniofacial dysmorphism with or without congenital heart defects (limited, biallelic autosomal, undetermined) PMID:31438591
- B4GALT7: B4GALT7-related spondylo-dysplastic Ehlers Danlos syndrome (definitive, biallelic autosomal, loss of function) PMID:15211654
- BHLHA9: BHLHA9-related split hand and foot malformation (definitive, monoallelic autosomal, undetermined) PMID:22147889
- BMPER: BMPER-related diaphanospondylodysostosis (definitive, biallelic autosomal, loss of function) PMID:20869035
- BMPR1B: BMPR1B-related brachydactyly (definitive, biallelic autosomal, loss of function) PMID:18203755
- BPNT2: BPNT2-related chondrodysplasia with joint dislocations, Grapp type (definitive, biallelic autosomal, loss of function) PMID:21549340
- BRCA1: BRCA1-related Fanconi anaemia (strong, biallelic autosomal, loss of function) PMID:12624153
- CA2: CA2-related osteopetrosis (definitive, biallelic autosomal, loss of function) PMID:12566520
- CANT1: CANT1-related Desbuquois dysplasia (definitive, biallelic autosomal, loss of function) PMID:19853239
- CCDC8: CCDC8-related 3-M syndrome (strong, biallelic autosomal, loss of function) PMID:21737058
- CCNQ: CCNQ-related STAR syndrome (definitive, monoallelic X heterozygous, loss of function) PMID:8818947
- CDC6: CDC6-related Meier-Gorlin syndrome (definitive, biallelic autosomal, loss of function) PMID:11477602
- CDH3: CDH3-related ectodermal dysplasia, ectrodactyly, and macular dystrophy (EEM syndrome) (definitive, biallelic autosomal, loss of function) PMID:15805154
- CDKN1C: CDKN1C-related Beckwith-Wiedemann syndrome (definitive, monoallelic autosomal, loss of function) PMID:20503313; CDKN1C-related IMAGE Syndrome (definitive, monoallelic autosomal, gain of function) PMID:22634751
- CDT1: CDT1-related Meier-Gorlin syndrome (definitive, biallelic autosomal, loss of function) PMID:11992493
- CFAP410 (cilia and flagella associated protein 410): CFAP410-related retinal dystrophy with or without axial spondylometaphyseal dysplasia (definitive, biallelic autosomal, loss of function) PMID:26974433
- CHST14: CHST14-related Ehlers-Danlos syndrome, musculocontractural type (definitive, biallelic autosomal, loss of function) PMID:20004762
- CHST3: CHST3-related spondyloepiphyseal dysplasia with congenital joint dislocations (definitive, biallelic autosomal, loss of function) PMID:112567
- CHSY1: CHSY1-related Temtamy preaxial brachydactyly syndrome (definitive, biallelic autosomal, loss of function) PMID:9823490
- CKAP2L: CKAP2L-related syndactyly, type I, with microcephaly and intellectual developmental disorder (Filippi syndrome) (definitive, biallelic autosomal, loss of function) PMID:29473684
- CLCN7: CLCN7-related osteopetrosis (definitive, biallelic autosomal, loss of function) PMID:11207362
- COG4: COG4-related Saul Wilson syndrome (strong, monoallelic autosomal, gain of function) PMID:30290151
- COL10A1: COL10A1-related metaphyseal chondrodysplasia, Schmid type  (definitive, monoallelic autosomal, dominant negative) PMID:10991694
- COL11A1: COL11A1-related fibrochondrogenesis (definitive, biallelic autosomal, loss of function) PMID:21035103; COL11A1-related Stickler syndrome (definitive, monoallelic autosomal, dominant negative) PMID:10573014
- COL11A2 (collagen type XI alpha 2 chain): COL11A2-related otospondylomegaepiphyseal dysplasia (definitive, biallelic autosomal, dominant negative) PMID:16189708; COL11A2-related Stickler syndrome (definitive, monoallelic autosomal, dominant negative) PMID:15372529
- COL1A1: COL1A1-related osteogenesis imperfecta spectrum (definitive, monoallelic autosomal, dominant negative) PMID:9295084; COL1A1-related Caffey disease (definitive, monoallelic autosomal, undetermined) PMID:15864348
- COL2A1: COL2A1-related Kniest dysplasia (definitive, monoallelic autosomal, dominant negative) PMID:7874117; COL2A1-related achondrogenesis (definitive, monoallelic autosomal, dominant negative) PMID:7757081; COL2A1-related spondyloepimetaphyseal dysplasia, Strudwick type (definitive, monoallelic autosomal, dominant negative) PMID:8486375; COL2A1-related spondyloepiphyseal dysplasia congenita (definitive, monoallelic autosomal, undetermined) PMID:2543071
- COL9A1: COL9A1-related Stickler syndrome (definitive, biallelic autosomal, loss of function) PMID:16909383; COL9A1-related multiple epiphyseal dysplasia (definitive, monoallelic autosomal, dominant negative) PMID:11565064
- COL9A2 (collagen type IX alpha 2 chain): COL9A2-related Stickler syndrome (definitive, biallelic autosomal, loss of function) PMID:21671392; COL9A2-related multiple epiphyseal dysplasia (definitive, monoallelic autosomal, dominant negative) PMID:10364514
- COL9A3: COL9A3-related multiple epiphyseal dysplasia (definitive, monoallelic autosomal, dominant negative) PMID:15551337
- COLEC11: COLEC11-related 3MC syndrome (definitive, biallelic autosomal, loss of function) PMID:21258343
- COMP: COMP-related multiple epiphyseal dysplasia (limited, monoallelic autosomal, dominant negative) PMID:9887340
- CREBBP: CREBBP-related Rubinstein-Taybi syndrome (definitive, monoallelic autosomal, loss of function) PMID:11331617
- CRIPT: CRIPT-related short stature, microcephaly, poikiloderma and skeletal abnormalities (Rothmund Thomson like) (limited, biallelic autosomal, undetermined) PMID:24389050
- CSF1R: CSF1R-related brain abnormalities, neurodegeneration, and dysosteosclerosis (definitive, biallelic autosomal, loss of function) PMID:30982608
- CTSA (cathepsin A): CTSA-related galactosialidosis (definitive, biallelic autosomal, loss of function) PMID:8514852
- CTSK: CTSK-related pycnodysostosis (definitive, biallelic autosomal, loss of function) PMID:10491211
- CUL7: CUL7-related 3-M syndrome (definitive, biallelic autosomal, loss of function) PMID:16142236
- DDR2: DDR2-related spondyloepimetaphyseal dysplasia short limb-hand type (definitive, biallelic autosomal, undetermined) PMID:19110212
- DHCR24: DHCR24-related desmosterolosis (definitive, biallelic autosomal, loss of function)
- DHODH: DHODH-related postaxial acrofacial dysostosis (definitive, biallelic autosomal, loss of function) PMID:19915526
- DLL3: DLL3-related spondylocostal dysostosis (definitive, biallelic autosomal, loss of function) PMID:10742114
- DLL4: DLL4-related Adams-Oliver syndrome (definitive, monoallelic autosomal, loss of function) PMID:26299364
- DLX5: DLX5-related split-hand and foot malformation (limited, biallelic autosomal, undetermined) PMID:22121204
- DMP1: DMP1-related hypophosphatemic rickets (definitive, biallelic autosomal, loss of function) PMID:17033621
- DNA2: DNA2-related microcephalic primordial dwarfism with or without poikiloderma and cataracts (limited, biallelic autosomal, undetermined) PMID:24389050
- DOCK6: DOCK6-related Adams-Oliver syndrome (strong, biallelic autosomal, loss of function) PMID:21820096
- DSE: DSE-related Ehlers-Danlos syndrome, musculocontractural (limited, biallelic autosomal, undetermined) PMID:23704329
- DVL1: DVL1-related Robinow syndrome (definitive, monoallelic autosomal, gain of function) PMID:25817016
- DVL3: DVL3-related Robinow syndrome (definitive, monoallelic autosomal, dominant negative) PMID:26924530
- DYM: DYM-related Dyggve-Melchior-Clausen syndrome/Smith-McCort dysplasia (definitive, biallelic autosomal, loss of function) PMID:19005420
- DYNC2H1: DYNC2H1-related short-rib thoracic dysplasia with or without polydactyly (definitive, biallelic autosomal, loss of function) PMID:19442771
- DYNC2LI1: DYNC2LI1-related short-rib polydactyly (definitive, biallelic autosomal, undetermined) PMID:28857138
- EBP: EBP-related chondrodysplasia punctata (definitive, monoallelic X heterozygous, loss of function) PMID:10391219
- EDN1 (endothelin 1): EDN1-related auriculocondylar syndrome (strong, biallelic autosomal, undetermined) PMID:24268655
- EDNRA: EDNRA-related mandibulofacial dysostosis with alopecia (definitive, monoallelic autosomal, gain of function) PMID:25772936
- EFNB1: EFNB1-related craniofrontonasal syndrome (definitive, monoallelic X heterozygous, loss of function) PMID:15124102
- EFTUD2 (elongation factor Tu GTP binding domain containing 2): EFTUD2-related mandibulofacial dysostosis with microcephaly (definitive, monoallelic autosomal, loss of function) PMID:22305528
- EIF2AK3 (eukaryotic translation initiation factor 2 alpha kinase 3): EIF2AK3-related Wolcott-Rallison syndrome (definitive, biallelic autosomal, loss of function) PMID:12960215
- EIF4A3: EIF4A3-related Richieri-Costa-Pereira syndrome (definitive, biallelic autosomal, undetermined) PMID:24360810
- EP300 (EP300 lysine acetyltransferase): EP300-related Rubinstein-Taybi syndrome (definitive, monoallelic autosomal, loss of function) PMID:17299436
- ERI1: ERI1-related severe growth restriction and skeletal dysplasia (moderate, biallelic autosomal, loss of function) PMID:37352860; ERI1-related brachydactyly and mild neurodevelopmental delay (moderate, biallelic autosomal, loss of function) PMID:28488351
- ESCO2: ESCO2-related Roberts syndrome (definitive, biallelic autosomal, loss of function) PMID:3740099
- EVC: EVC-related acrofacial dysostosis, Weyers type (definitive, biallelic autosomal, loss of function) PMID:21815252
- EVC2: EVC2-related acrofacial dysostosis, Weyers type (definitive, biallelic autosomal, loss of function) PMID:16404586
- EXT1: EXT1-related multiple exostoses (definitive, monoallelic autosomal, loss of function) PMID:8981950
- EXT2: EXT2-related multiple exostoses (definitive, monoallelic autosomal, loss of function) PMID:9326317
- FAM111A: FAM111A-related Kenny-Caffey syndrome (definitive, monoallelic autosomal, gain of function) PMID:23684011
- FAM20C: FAM20C-related Raine syndrome (definitive, biallelic autosomal, loss of function) PMID:20825432
- FANCA: FANCA-related Fanconi anemia (definitive, biallelic autosomal, loss of function) PMID:12447395
- FBLN1: FBLN1-related synpolydactyly, 3/3-prime/4, associated with metacarpal and metatarsal synostoses (limited, biallelic autosomal, undetermined)
- FBN1: FBN1-related Marfan syndrome (definitive, monoallelic autosomal, loss of function) PMID:8428751; FBN1-related Weill-Marchesani syndrome (strong, monoallelic autosomal, undetermined) PMID:8406497; FBN1-related Marfan syndrome (definitive, biallelic autosomal, loss of function) PMID:8428751
- FBN2: FBN2-related congenital contractural arachnodactyly (definitive, monoallelic autosomal, dominant negative) PMID:8900230
- FBXW4: FBXW4-related split-hand and foot malformation (limited, monoallelic autosomal, undetermined)
- FGD1: FGD1-related Aarskog-Scott syndrome (definitive, monoallelic X hemizygous, loss of function) PMID:7954831
- FGF10 (fibroblast growth factor 10): FGF10-related lacrimo-auriculo-dento-digital syndrome (LADD)  (definitive, monoallelic autosomal, loss of function) PMID:16501574
- FGF9: FGF9-related multiple synostoses syndrome (strong, monoallelic autosomal, loss of function) PMID:19589401
- FGFR1: FGFR1-related osteoglophonic dysplasia (definitive, monoallelic autosomal, gain of function) PMID:15625620; FGFR1-related Pfeiffer syndrome (definitive, monoallelic autosomal, gain of function) PMID:10945669; FGFR1-related Hartsfield syndrome (definitive, monoallelic autosomal, dominant negative) PMID:23812909
- FGFR2: FGFR2-related Crouzon syndrome (definitive, monoallelic autosomal, gain of function) PMID:9152842; FGFR2-related Apert Syndrome (definitive, monoallelic autosomal, gain of function) PMID:7719344; FGFR2-related lacrimo-auriculo-dento-digital syndrome (LADD)  (definitive, monoallelic autosomal, gain of function); FGFR2-related Beare-Stevenson cutis gyrata syndrome (definitive, monoallelic autosomal, gain of function) PMID:8696350; 1 more
- FGFR3: FGFR3-related lacrimo-auriculo-dento-digital syndrome (LADD)  (definitive, monoallelic autosomal, undetermined) PMID:28483234; FGFR3-related Muenke syndrome (definitive, monoallelic autosomal, gain of function) PMID:9042914; FGFR3-related Crouzon syndrome with acanthosis nigricans (definitive, monoallelic autosomal, gain of function) PMID:7493034; FGFR3-related achondroplasia (definitive, monoallelic autosomal, gain of function) PMID:16411219; 4 more
- FIG4: FIG4-related cleidocranial dysplasia with micrognathia, absent thumbs, and distal aphalangia (Yunis-Varon syndrome) (strong, biallelic autosomal, loss of function) PMID:17572665
- FLNA: FLNA-related terminal osseous dysplasia (definitive, monoallelic X hemizygous, loss of function) PMID:10982965; FLNA-related Melnick-Needles syndrome (definitive, monoallelic X heterozygous, undetermined) PMID:12612583; FLNA-related frontometaphyseal dysplasia (definitive, monoallelic X hemizygous, gain of function) PMID:12612583
- FLNB: FLNB-related spondylocarpotarsal synostosis syndrome (definitive, biallelic autosomal, loss of function) PMID:14991055; FLNB-related AUTOSOMAL DOMINANT LARSEN SYNDROME (definitive, monoallelic autosomal, undetermined) PMID:14991055; FLNB-related atelosteogenesis, type 3 (definitive, monoallelic autosomal, gain of function) PMID:14991055; FLNB-related atelosteogenesis, type 1 (definitive, monoallelic autosomal, gain of function) PMID:14991055
- FN1: FN1-related spondylometaphyseal dysplasia with corner fractures (strong, monoallelic autosomal, undetermined) PMID:29100092
- FUCA1: FUCA1-related fucosidosis (definitive, biallelic autosomal, loss of function) PMID:8401503
- GALNS: GALNS-related mucopolysaccharidosis (definitive, biallelic autosomal, loss of function)
- GDF3: GDF3-related multiple malformations (limited, monoallelic autosomal, undetermined) PMID:19864492
- GDF5: GDF5-related acromesomelic chondrodysplasia, Grebe type (definitive, biallelic autosomal, undetermined) PMID:9288098
- GDF6: GDF6-related oculo-skeletal syndrome (definitive, monoallelic autosomal, undetermined) PMID:19129173
- GJA1: GJA1-related Hallermann-Streiff syndrome (limited, biallelic autosomal, undetermined) PMID:14981729; GJA1-related oculodentodigital dysplasia (definitive, biallelic autosomal, loss of function) PMID:16816024; GJA1-related oculodentodigital dysplasia (definitive, monoallelic autosomal, dominant negative) PMID:2157843
- GLI3 (GLI family zinc finger 3): GLI3-related Greig cephalopolysyndactyly syndrome (definitive, monoallelic autosomal, loss of function); GLI3-related Pallister-Hall syndrome (definitive, monoallelic autosomal, dominant negative) PMID:10945658
- GNAI3: GNAI3-related auriculocondylar syndrome (definitive, monoallelic autosomal, undetermined) PMID:11102934
- GNAS: GNAS-related Albright hereditary osteodystrophy (definitive, monoallelic autosomal, loss of function) PMID:1505964; GNAS-related McCune-Albright syndrome (definitive, monoallelic autosomal, gain of function) PMID:15126527
- GNPAT: GNPAT-related rhizomelic chondrodysplasia punctata (definitive, biallelic autosomal, loss of function) PMID:9843043
- GNPTAB: GNPTAB-related mucolipidosis type III complementation group A (definitive, biallelic autosomal, loss of function) PMID:16465621
- GNPTG (N-acetylglucosamine-1-phosphate transferase subunit gamma): GNPTG-related mucolipidosis type III complementation group C (definitive, biallelic autosomal, loss of function) PMID:19370764
- GNS: GNS-related mucopolysaccharidosis (definitive, biallelic autosomal, loss of function) PMID:19650410
- GORAB: GORAB-related geroderma osteodysplasticum (definitive, biallelic autosomal, loss of function) PMID:18997784
- GPC3: GPC3-related Simpson-Golabi-Behmel syndrome (definitive, monoallelic X hemizygous, loss of function) PMID:8589713
- GPC4: GPC4-related Keipert syndrome (definitive, monoallelic X hemizygous, loss of function) PMID:30982611
- GPC6: GPC6-related omodysplasia (strong, biallelic autosomal, loss of function) PMID:19481194
- GPX4: GPX4-related spondylometaphyseal dysplasia, Sedaghatian type (strong, biallelic autosomal, loss of function) PMID:24706940
- GUSB (glucuronidase beta): GUSB-related mucopolysaccharidosis (definitive, biallelic autosomal, loss of function) PMID:1702266
- HDAC4: HDAC4-related brachydactyly-intellectual developmental disorder syndrome (definitive, monoallelic autosomal, loss of function) PMID:20691407
- HGSNAT: HGSNAT-related mucopolysaccharidosis type IIIC (definitive, biallelic autosomal, loss of function) PMID:16960811
- HNRNPK: HNRNPK-related Au-Kline syndrome (definitive, monoallelic autosomal, loss of function) PMID:29904177
- HOXA13: HOXA13-related hand-foot-genital syndrome (definitive, monoallelic autosomal, loss of function) PMID:10839976
- HOXD13: HOXD13-related brachydactyly-syndactyly syndrome (definitive, monoallelic autosomal, undetermined) PMID:12900906
- HPGD: HPGD-related cranioosteoarthropathy (definitive, biallelic autosomal, loss of function)
- HSPG2: HSPG2-related ydssegmental dysplasia, Silverman-Handmaker type (definitive, biallelic autosomal, loss of function) PMID:11101850
- HYAL1: HYAL1-related mucopolysaccharidosis (definitive, biallelic autosomal, loss of function) PMID:8793927
- IARS2: IARS2-related cataracts, growth hormone deficiency, sensory neuropathy, sensorineural hearing loss, and skeletal dysplasia (limited, biallelic autosomal, loss of function) PMID:25130867
- IDS: IDS-related mucopolysaccharidosis (definitive, monoallelic X hemizygous, loss of function) PMID:1284597
- IDUA: IDUA-related mucopolysaccharidosis (definitive, biallelic autosomal, loss of function) PMID:7550232
